Cell type: Cancer cell, Lymph, Lymphoma
Species: Mus musculus
Database: CellMarker 2.0
Cell Ontology: CL:0001064
Papers: NLRP3 inflammasome upregulates PD-L1 expression and contributes to immune suppression in lymphoma. Cancer letters 2020 (PMID 33091534)
Tissue: Lymph
Condition: Lymphoma

Marker genes (1):
- Nlrp3 (NLR family, pyrin domain containing 3): experiment (PMID 33091534)
